Organism: Homo sapiens
Source: Comparative Toxicogenomics Database

Marker or mechanism genes (6):
- TFRC (transferrin receptor): PMID 26642240
- CD3D (CD3 delta subunit of T-cell receptor complex): PMID 15546002
- CD3E (CD3 epsilon subunit of T-cell receptor complex): PMID 15546002
- AK2 (adenylate kinase 2): PMID 19043416, 19043417
- ZAP70 (zeta chain of T cell receptor associated protein kinase 70): PMID 8202713
- JAK3 (Janus kinase 3): PMID 15220007, 15661026

Disease: Severe Combined Immunodeficiency
Identifier: MESH:D016511
